# osmotic stress resistance: increased (glucitol)

Organism: Saccharomyces cerevisiae S288C
Source: Saccharomyces Genome Database phenotype annotations

Genes whose perturbation gives this phenotype (18):
- BIM1 (microtubule-binding protein BIM1): reduction of function, systematic mutation set PMID:34663920
- GLO3 (ADP-ribosylation factor GTPase-activating protein): reduction of function, systematic mutation set PMID:34663920
- LHP1 (tRNA maturation protein LHP1): reduction of function, systematic mutation set PMID:34663920
- MSN4 (stress-responsive transcriptional activator MSN4): reduction of function, systematic mutation set PMID:34663920
- PHO23 (Pho23p): reduction of function, systematic mutation set PMID:34663920
- PIL1 (lipid-binding protein PIL1): reduction of function, systematic mutation set PMID:34663920
- RAD55 (putative DNA-dependent ATPase RAD55): reduction of function, systematic mutation set PMID:34663920
- RIM15 (protein kinase RIM15): reduction of function, systematic mutation set PMID:34663920
- RPA43 (DNA-directed RNA polymerase I subunit RPA43): reduction of function, systematic mutation set PMID:34663920
- RPB2 (DNA-directed RNA polymerase II core subunit RPB2): reduction of function, systematic mutation set PMID:34663920
- RPC53 (DNA-directed RNA polymerase III subunit C53): reduction of function, systematic mutation set PMID:34663920
- RPD3 (histone deacetylase RPD3): reduction of function, systematic mutation set PMID:34663920
- RRT14 (Rrt14p): reduction of function, systematic mutation set PMID:34663920
- SAT4 (serine/threonine protein kinase SAT4): reduction of function, systematic mutation set PMID:34663920
- SHP1 (protein phosphatase regulator SHP1): reduction of function, systematic mutation set PMID:34663920
- SIT4 (type 2A-related serine/threonine-protein phosphatase SIT4): reduction of function, systematic mutation set PMID:34663920
- SWI4 (SBF complex DNA-binding subunit SWI4): reduction of function, systematic mutation set PMID:34663920
- TPK1 (cAMP-dependent protein kinase catalytic subunit TPK1): reduction of function, systematic mutation set PMID:34663920

Parent terms: is a osmotic stress resistance: increased
